Transcription factor: KMT2A (lysine methyltransferase 2A) (part 4 of 5)
Species: Homo sapiens
Database: TFLink, small- and large-scale evidence

Targets, continued:
PGRMC1, PGRMC2, PGS1, PHACTR1, PHACTR2, PHACTR3, PHACTR4, PHAF1, PHAX, PHB1, PHB2, PHC1, PHC2, PHC3, PHETA1, PHETA2, PHF1, PHF10, PHF11, PHF12, PHF13, PHF14, PHF19, PHF2, PHF20,
PHF20L1, PHF21A, PHF21B, PHF23, PHF24, PHF3, PHF5A, PHF6, PHF7, PHF8, PHGDH, PHIP, PHKA1, PHKA2, PHKB, PHKG1, PHKG2, PHLDA1, PHLDA2, PHLDA3, PHLDB1, PHLDB2, PHLDB3, PHLPP1, PHLPP2,
PHOSPHO1, PHOSPHO2, PHOX2A, PHPT1, PHRF1, PHTF1, PHTF2, PHYH, PHYHD1, PHYHIP, PHYHIPL, PHYKPL, PI16, PI3, PI4K2A, PI4K2B, PI4KA, PI4KB, PIANP, PIAS1, PIAS2, PIAS3, PIAS4, PIBF1, PICALM,
PICK1, PID1, PIDD1, PIERCE1, PIERCE2, PIEZO1, PIEZO2, PIF1, PIGA, PIGB, PIGBOS1, PIGC, PIGF, PIGG, PIGH, PIGK, PIGL, PIGM, PIGN, PIGO, PIGP, PIGQ, PIGR, PIGS, PIGT,
PIGU, PIGV, PIGW, PIGX, PIGY, PIGZ, PIH1D1, PIH1D2, PIK3AP1, PIK3C2A, PIK3C2B, PIK3C2G, PIK3C3, PIK3CA, PIK3CB, PIK3CD, PIK3CG, PIK3IP1, PIK3R1, PIK3R2, PIK3R3, PIK3R4, PIK3R5, PIK3R6, PIKFYVE,
PILRA, PILRB, PIM1, PIM2, PIM3, PIMREG, PIN1, PIN4, PINK1, PINLYP, PINX1, PIP4K2A, PIP4K2B, PIP4K2C, PIP4P1, PIP4P2, PIP5K1A, PIP5K1B, PIP5K1C, PIP5KL1, PIPOX, PIR, PISD, PITHD1, PITPNA,
PITPNB, PITPNC1, PITPNM1, PITPNM2, PITPNM3, PITRM1, PITX1, PITX2, PITX3, PIWIL1, PIWIL2, PIWIL4, PJA1, PJA2, PJVK, PKD1, PKD1L1, PKD1L2, PKD2, PKD2L2, PKDCC, PKDREJ, PKHD1L1, PKIA, PKIB,
PKIG, PKM, PKMYT1, PKN1, PKN2, PKN3, PKNOX1, PKNOX2, PKP1, PKP2, PKP3, PKP4, PLA1A, PLA2G12A, PLA2G15, PLA2G1B, PLA2G2C, PLA2G3, PLA2G4A, PLA2G4B, PLA2G4C, PLA2G4D, PLA2G4E, PLA2G4F, PLA2G5,
PLA2G6, PLA2G7, PLA2R1, PLAA, PLAAT1, PLAAT3, PLAAT4, PLAAT5, PLAC8, PLAC8L1, PLAC9, PLAG1, PLAGL1, PLAGL2, PLAT, PLAU, PLAUR, PLB1, PLBD1, PLBD2, PLCB1, PLCB2, PLCB3, PLCB4, PLCD1,
PLCD3, PLCD4, PLCE1, PLCG1, PLCG2, PLCH1, PLCH2, PLCL1, PLCL2, PLCXD1, PLCXD2, PLCXD3, PLCZ1, PLD1, PLD2, PLD3, PLD4, PLD5, PLD6, PLEC, PLEK, PLEK2, PLEKHA1, PLEKHA2, PLEKHA3,
PLEKHA4, PLEKHA5, PLEKHA6, PLEKHA7, PLEKHA8, PLEKHB1, PLEKHB2, PLEKHD1, PLEKHF1, PLEKHF2, PLEKHG1, PLEKHG2, PLEKHG3, PLEKHG4, PLEKHG4B, PLEKHG5, PLEKHG6, PLEKHG7, PLEKHH1, PLEKHH2, PLEKHH3, PLEKHJ1, PLEKHM1, PLEKHM2, PLEKHM3,
PLEKHN1, PLEKHO1, PLEKHO2, PLG, PLGRKT, PLIN1, PLIN2, PLIN3, PLIN4, PLIN5, PLK1, PLK2, PLK3, PLK4, PLK5, PLLP, PLOD1, PLOD2, PLOD3, PLP1, PLP2, PLPBP, PLPP1, PLPP2, PLPP3,
PLPP4, PLPP5, PLPP6, PLPP7, PLPPR1, PLPPR2, PLPPR3, PLPPR4, PLPPR5, PLRG1, PLS1, PLS3, PLSCR1, PLSCR2, PLSCR3, PLSCR4, PLTP, PLVAP, PLXDC1, PLXDC2, PLXNA1, PLXNA2, PLXNA3, PLXNA4, PLXNB1,
PLXNB2, PLXNB3, PLXNC1, PLXND1, PM20D1, PM20D2, PMAIP1, PMEL, PMEPA1, PMF1, PMFBP1, PML, PMM1, PMM2, PMP22, PMPCA, PMPCB, PMS1, PMS2, PMVK, PNCK, PNISR, PNKD, PNKP, PNLDC1,
PNLIPRP2, PNMA1, PNMA2, PNMA3, PNMA5, PNMA8A, PNMA8B, PNMA8C, PNMT, PNN, PNO1, PNOC, PNP, PNPLA1, PNPLA2, PNPLA3, PNPLA4, PNPLA5, PNPLA6, PNPLA7, PNPLA8, PNPO, PNPT1, PNRC1, PNRC2,
POC1A, POC1B, POC1B-GALNT4, POC5, PODN, PODNL1, PODXL, PODXL2, POF1B, POFUT1, POFUT2, POFUT3, POFUT4, POGK, POGLUT1, POGLUT2, POGLUT3, POGZ, POLA1, POLA2, POLB, POLD1, POLD2, POLD3, POLD4,
POLDIP2, POLDIP3, POLE, POLE2, POLE3, POLE4, POLG, POLG2, POLH, POLI, POLK, POLL, POLM, POLN, POLQ, POLR1A, POLR1B, POLR1C, POLR1D, POLR1E, POLR1F, POLR1G, POLR1H, POLR2A, POLR2B,
POLR2C, POLR2D, POLR2E, POLR2F, POLR2G, POLR2H, POLR2I, POLR2J, POLR2J2, POLR2J3, POLR2K, POLR2L, POLR2M, POLR3A, POLR3B, POLR3C, POLR3D, POLR3E, POLR3F, POLR3G, POLR3GL, POLR3H, POLR3K, POLRMT, POM121,
POM121C, POM121L12, POM121L2, POMC, POMGNT1, POMGNT2, POMK, POMP, POMT1, POMT2, POMZP3, PON1, PON2, PON3, POP1, POP4, POP5, POP7, POPDC1, POPDC3, POR, PORCN, POT1, POTEC, POTEE,
POTEF, POTEH, POU2AF1, POU2AF3, POU2F1, POU2F2, POU2F3, POU3F1, POU3F2, POU3F3, POU3F4, POU4F1, POU4F2, POU5F1, POU6F1, POU6F2, PPA1, PPA2, PPAN, PPARA, PPARD, PPARG, PPARGC1A, PPARGC1B, PPAT,
PPCDC, PPCS, PPDPF, PPEF1, PPEF2, PPFIA1, PPFIA2, PPFIA3, PPFIA4, PPFIBP1, PPFIBP2, PPHLN1, PPIA, PPIB, PPIC, PPID, PPIE, PPIF, PPIG, PPIH, PPIL1, PPIL2, PPIL3, PPIL4, PPIL6,
PPIP5K2, PPL, PPM1A, PPM1B, PPM1D, PPM1E, PPM1F, PPM1G, PPM1H, PPM1J, PPM1K, PPM1L, PPM1M, PPM1N, PPME1, PPOX, PPP1CA, PPP1CB, PPP1CC, PPP1R10, PPP1R11, PPP1R12A, PPP1R12B, PPP1R12C, PPP1R13B,
PPP1R13L, PPP1R14A, PPP1R14B, PPP1R14C, PPP1R14D, PPP1R15A, PPP1R15B, PPP1R16A, PPP1R16B, PPP1R18, PPP1R1A, PPP1R1B, PPP1R1C, PPP1R2, PPP1R21, PPP1R26, PPP1R27, PPP1R2B, PPP1R35, PPP1R36, PPP1R37, PPP1R3B, PPP1R3C, PPP1R3D, PPP1R3E,
PPP1R3F, PPP1R3G, PPP1R42, PPP1R7, PPP1R8, PPP1R9A, PPP1R9B, PPP2CA, PPP2CB, PPP2R1A, PPP2R1B, PPP2R2A, PPP2R2B, PPP2R2C, PPP2R2D, PPP2R3A, PPP2R3B, PPP2R3C, PPP2R5A, PPP2R5B, PPP2R5C, PPP2R5D, PPP2R5E, PPP3CA, PPP3CB,
PPP3CC, PPP3R1, PPP3R2, PPP4C, PPP4R1, PPP4R2, PPP4R3A, PPP4R3B, PPP4R4, PPP5C, PPP5D1P, PPP6C, PPP6R1, PPP6R2, PPP6R3, PPRC1, PPT1, PPT2, PPTC7, PPWD1, PQBP1, PRAC1, PRAC2, PRADC1, PRAF2,
PRAG1, PRAM1, PRAME, PRAP1, PRC1, PRCC, PRCD, PRCP, PRDM1, PRDM10, PRDM11, PRDM12, PRDM14, PRDM15, PRDM16, PRDM2, PRDM4, PRDM5, PRDM6, PRDM7, PRDM8, PRDM9, PRDX1, PRDX2, PRDX3,
PRDX4, PRDX5, PRDX6, PREB, PRELID1, PRELID2, PRELID3A, PRELID3B, PREP, PREPL, PREX1, PREX2, PRF1, PRH1, PRICKLE1, PRICKLE2, PRICKLE3, PRICKLE4, PRIM1, PRIM2, PRIMA1, PRIMPOL, PRKAA1, PRKAA2, PRKAB1,
PRKAB2, PRKACA, PRKACB, PRKACG, PRKAG1, PRKAG2, PRKAG3, PRKAR1A, PRKAR1B, PRKAR2A, PRKAR2B, PRKCA, PRKCB, PRKCD, PRKCE, PRKCG, PRKCH, PRKCI, PRKCQ, PRKCSH, PRKCZ, PRKD1, PRKD2, PRKD3, PRKDC,
PRKG1, PRKG2, PRKN, PRKRA, PRKRIP1, PRKX, PRLHR, PRLR, PRM1, PRM2, PRMT1, PRMT2, PRMT2IP, PRMT3, PRMT5, PRMT6, PRMT7, PRMT8, PRMT9, PRNP, PROC, PROCA1, PROCR, PRODH2, PROK1,
PROK2, PROKR1, PROM1, PROM2, PRORP, PROS1, PROSER1, PROSER2, PROSER3, PROX1, PRP4K, PRPF18, PRPF19, PRPF3, PRPF31, PRPF38A, PRPF38B, PRPF39, PRPF4, PRPF40A, PRPF40B, PRPF6, PRPF8, PRPH, PRPH2,
PRPS1, PRPS1L1, PRPS2, PRPSAP1, PRPSAP2, PRR11, PRR12, PRR13, PRR14, PRR14L, PRR15, PRR16, PRR18, PRR19, PRR23A, PRR23C, PRR23E, PRR25, PRR27, PRR29, PRR3, PRR34, PRR35, PRR36, PRR4,
PRR5, PRR5-ARHGAP8, PRR5L, PRR7, PRRC1, PRRC2A, PRRC2B, PRRC2C, PRRG1, PRRG2, PRRG3, PRRG4, PRRT1, PRRT1B, PRRT2, PRRT3, PRRT4, PRRX1, PRRX2, PRSS12, PRSS16, PRSS21, PRSS22, PRSS23, PRSS27,
PRSS3, PRSS35, PRSS36, PRSS38, PRSS41, PRSS45P, PRSS50, PRSS51, PRSS56, PRSS57, PRSS8, PRTFDC1, PRTG, PRTN3, PRUNE1, PRUNE2, PRX, PRXL2A, PRXL2B, PRXL2C, PSAP, PSAT1, PSCA, PSD, PSD2,
PSD3, PSD4, PSEN1, PSEN2, PSENEN, PSG11, PSG2, PSG4, PSIP1, PSKH1, PSKH2, PSMA1, PSMA2, PSMA3, PSMA4, PSMA5, PSMA6, PSMA7, PSMA8, PSMB1, PSMB10, PSMB2, PSMB3, PSMB4, PSMB5,
PSMB6, PSMB7, PSMB8, PSMB9, PSMC1, PSMC2, PSMC3, PSMC3IP, PSMC4, PSMC5, PSMC6, PSMD1, PSMD10, PSMD11, PSMD12, PSMD13, PSMD14, PSMD2, PSMD3, PSMD4, PSMD5, PSMD6, PSMD7, PSMD8, PSMD9,
PSME1, PSME2, PSME3, PSME3IP1, PSME4, PSMF1, PSMG1, PSMG2, PSMG3, PSMG4, PSORS1C1, PSPC1, PSPH, PSRC1, PSTK, PSTPIP1, PSTPIP2, PTAFR, PTAR1, PTBP1, PTBP2, PTBP3, PTCD1, PTCD2, PTCD3,
PTCH1, PTCH2, PTCHD1, PTCHD3, PTCHD4, PTCRA, PTDSS1, PTDSS2, PTEN, PTER, PTF1A, PTGDR, PTGDS, PTGER1, PTGER2, PTGER3, PTGER4, PTGES, PTGES2, PTGES3, PTGES3L, PTGFR, PTGFRN, PTGIR, PTGIS,
PTGR1, PTGR2, PTGR3, PTGS1, PTGS2, PTH1R, PTH2, PTH2R, PTHLH, PTK2, PTK2B, PTK6, PTK7, PTMA, PTMS, PTN, PTOV1, PTP4A1, PTP4A2, PTP4A3, PTPA, PTPDC1, PTPMT1, PTPN1, PTPN11,
PTPN12, PTPN13, PTPN14, PTPN18, PTPN2, PTPN20, PTPN21, PTPN22, PTPN23, PTPN3, PTPN4, PTPN5, PTPN6, PTPN7, PTPN9, PTPRA, PTPRB, PTPRC, PTPRCAP, PTPRD, PTPRE, PTPRF, PTPRG, PTPRH, PTPRJ,
PTPRK, PTPRM, PTPRN, PTPRN2, PTPRO, PTPRR, PTPRS, PTPRT, PTPRU, PTPRZ1, PTRH1, PTRH2, PTRHD1, PTS, PTTG1, PTTG1IP, PTX3, PUDP, PUF60, PUM1, PUM2, PUM3, PURA, PURB, PURG,
PUS1, PUS10, PUS3, PUS7, PUS7L, PUSL1, PVALB, PVALEF, PVR, PVRIG, PWP1, PWWP2A, PWWP2B, PWWP3A, PWWP3B, PXDC1, PXDN, PXDNL, PXK, PXMP2, PXMP4, PXN, PXT1, PXYLP1, PYCARD,
PYCR1, PYCR2, PYCR3, PYDC1, PYGB, PYGL, PYGM, PYGO1, PYGO2, PYHIN1, PYM1, PYROXD1, PYROXD2, PYURF, PZP, QARS1, QDPR, QKI, QNG1, QPCT, QPCTL, QPRT, QRFP, QRFPR, QRICH1,
QRICH2, QRSL1, QSER1, QSOX1, QSOX2, QTGAL, QTMAN, QTRT1, QTRT2, R3HCC1, R3HCC1L, R3HDM1, R3HDM2, R3HDM4, R3HDML, RAB10, RAB11A, RAB11B, RAB11FIP1, RAB11FIP2, RAB11FIP3, RAB11FIP4, RAB11FIP5, RAB12, RAB13,
RAB14, RAB15, RAB17, RAB18, RAB19, RAB1A, RAB1B, RAB20, RAB21, RAB22A, RAB23, RAB24, RAB25, RAB26, RAB27A, RAB27B, RAB28, RAB29, RAB2A, RAB2B, RAB30, RAB31, RAB32, RAB33A, RAB33B,
RAB34, RAB35, RAB36, RAB37, RAB38, RAB39A, RAB3A, RAB3B, RAB3C, RAB3D, RAB3GAP1, RAB3GAP2, RAB3IL1, RAB3IP, RAB40AL, RAB40B, RAB40C, RAB41, RAB42, RAB43, RAB44, RAB4A, RAB4B, RAB5A, RAB5B,
RAB5C, RAB5IF, RAB6A, RAB6B, RAB6C, RAB6D, RAB7A, RAB7B, RAB8A, RAB8B, RAB9A, RAB9B, RABAC1, RABEP1, RABEP2, RABEPK, RABGAP1, RABGAP1L, RABGEF1, RABGGTA, RABGGTB, RABIF, RABL2A, RABL2B, RABL3,
RABL6, RAC1, RAC2, RAC3, RACGAP1, RACK1, RAD1, RAD17, RAD18, RAD21, RAD21L1, RAD23A, RAD23B, RAD50, RAD51, RAD51AP1, RAD51AP2, RAD51B, RAD51C, RAD51D, RAD52, RAD54B, RAD54L, RAD54L2, RAD9A,
RAD9B, RADIL, RADX, RAE1, RAET1E, RAET1G, RAET1L, RAF1, RAG1, RAG2, RAI1, RAI14, RAI2, RALA, RALB, RALBP1, RALGAPA1, RALGAPA2, RALGAPB, RALGDS, RALGPS1, RALGPS2, RALY, RALYL, RAMAC,
RAMP1, RAMP2, RAN, RANBP1, RANBP10, RANBP17, RANBP2, RANBP3, RANBP3L, RANBP6, RANBP9, RANGAP1, RANGRF, RAP1A, RAP1B, RAP1GAP, RAP1GAP2, RAP1GDS1, RAP2A, RAP2B, RAP2C, RAPGEF1, RAPGEF2, RAPGEF3, RAPGEF4,
RAPGEF5, RAPGEF6, RAPGEFL1, RAPH1, RAPSN, RARA, RARB, RARG, RARRES1, RARRES2, RARS1, RARS2, RASA1, RASA2, RASA3, RASA4, RASA4B, RASAL1, RASAL2, RASAL3, RASD1, RASD2, RASEF, RASGEF1A, RASGEF1B,
RASGEF1C, RASGRF1, RASGRF2, RASGRP1, RASGRP2, RASGRP3, RASGRP4, RASIP1, RASL10A, RASL10B, RASL11A, RASL11B, RASL12, RASSF1, RASSF10, RASSF2, RASSF3, RASSF4, RASSF5, RASSF6, RASSF7, RASSF8, RAVER1, RAVER2, RAX,
RAX2, RB1, RB1CC1, RBAK, RBAK-RBAKDN, RBBP4, RBBP5, RBBP6, RBBP7, RBBP8, RBBP8NL, RBBP9, RBCK1, RBFA, RBFOX1, RBFOX2, RBFOX3, RBIS, RBKS, RBL1, RBL2, RBM10, RBM11, RBM12, RBM12B,
RBM14, RBM15, RBM15B, RBM17, RBM18, RBM19, RBM20, RBM22, RBM23, RBM24, RBM25, RBM26, RBM27, RBM28, RBM3, RBM33, RBM34, RBM38, RBM39, RBM4, RBM41, RBM42, RBM43, RBM44, RBM45,
RBM46, RBM47, RBM48, RBM4B, RBM5, RBM6, RBM7, RBM8A, RBMS1, RBMS2, RBMS3, RBMX, RBMX2, RBMXL1, RBMXL2, RBP1, RBP2, RBP4, RBP5, RBP7, RBPJ, RBPJL, RBPMS, RBPMS2, RBSN,
RBX1, RC3H1, RC3H2, RCAN1, RCAN2, RCAN3, RCBTB1, RCBTB2, RCC1, RCC1L, RCC2, RCCD1, RCE1, RCHY1, RCL1, RCN1, RCN2, RCN3, RCOR1, RCOR2, RCOR3, RCSD1, RDH10, RDH11, RDH12,
RDH13, RDH14, RDH5, RDM1, RDX, REC114, REC8, RECK, RECQL, RECQL4, RECQL5, REDIC1, REEP1, REEP2, REEP3, REEP4, REEP5, REEP6, REL, RELA, RELB, RELCH, RELL1, RELL2, RELN,
RELT, REM1, REN, RENBP, REPIN1, REPS1, REPS2, RER1, RERE, RERG, RESF1, RESP18, REST, RET, RETN, RETREG1, RETREG2, RETREG3, RETSAT, REV1, REV3L, REX1BD, REXO1, REXO2, REXO4,
REXO5, RFC1, RFC2, RFC3, RFC4, RFC5, RFESD, RFFL, RFK, RFLNA, RFLNB, RFNG, RFPL2, RFT1, RFTN1, RFTN2, RFWD3, RFX1, RFX2, RFX3, RFX4, RFX5, RFX6, RFX7, RFX8,
RFXANK, RFXAP, RGCC, RGL1, RGL2, RGL3, RGL4, RGMA, RGMB, RGN, RGP1, RGPD2, RGPD3, RGPD5, RGPD8, RGR, RGS1, RGS10, RGS11, RGS12, RGS13, RGS14, RGS16, RGS17, RGS18,
RGS19, RGS2, RGS20, RGS22, RGS3, RGS4, RGS5, RGS6, RGS7, RGS7BP, RGS8, RGS9, RGS9BP, RGSL1, RHAG, RHBDD1, RHBDD2, RHBDD3, RHBDF1, RHBDF2, RHBDL1, RHBDL2, RHBDL3, RHBG, RHCE,
RHCG, RHD, RHEB, RHEBL1, RHEX, RHNO1, RHO, RHOA, RHOB, RHOBTB1, RHOBTB2, RHOBTB3, RHOC, RHOD, RHOF, RHOG, RHOH, RHOJ, RHOQ, RHOT1, RHOT2, RHOU, RHOV, RHPN1, RHPN2,
RIBC1, RIBC2, RIC1, RIC3, RIC8A, RIC8B, RICTOR, RIDA, RIF1, RIGI, RIIAD1, RILP, RILPL1, RILPL2, RIMBP2, RIMKLA, RIMKLB, RIMOC1, RIMS1, RIMS2, RIMS3, RIMS4, RIN1, RIN2, RIN3,
RING1, RINL, RINT1, RIOK1, RIOK2, RIOK3, RIOX1, RIOX2, RIPK1, RIPK2, RIPK3, RIPK4, RIPOR1, RIPOR2, RIPOR3, RIPPLY2, RIPPLY3, RIT1, RITA1, RLF, RLIG1, RLIM, RLN1, RLN2, RLN3,
RMC1, RMDN1, RMDN2, RMDN3, RMI1, RMI2, RMND1, RMND5A, RMND5B, RMP64, RNASE1, RNASE10, RNASE11, RNASE13, RNASE2, RNASE3, RNASE4, RNASE6, RNASE7, RNASEH1, RNASEH2A, RNASEH2B, RNASEH2C, RNASEK, RNASEK-C17orf49,
RNASEL, RNASET2, RND1, RND2, RND3, RNF10, RNF103, RNF11, RNF111, RNF112, RNF113A, RNF114, RNF115, RNF121, RNF122, RNF123, RNF125, RNF126, RNF128, RNF13, RNF130, RNF135, RNF138, RNF139, RNF14,
RNF141, RNF144A, RNF144B, RNF145, RNF146, RNF149, RNF150, RNF151, RNF152, RNF157, RNF166, RNF167, RNF168, RNF169, RNF17, RNF170, RNF175, RNF180, RNF181, RNF182, RNF183, RNF185, RNF186, RNF187, RNF19A,
RNF19B, RNF2, RNF20, RNF207, RNF208, RNF212, RNF212B, RNF213, RNF214, RNF215, RNF216, RNF217, RNF220, RNF222, RNF223, RNF224, RNF225, RNF227, RNF24, RNF25, RNF26, RNF31, RNF32, RNF34, RNF38,
RNF39, RNF4, RNF40, RNF41, RNF43, RNF44, RNF5, RNF6, RNF7, RNF8, RNFT1, RNFT2, RNGTT, RNH1, RNLS, RNMT, RNPC3, RNPEP, RNPEPL1, RNPS1, RO60, ROBO1, ROBO2, ROBO3, ROBO4,
ROCK1, ROCK2, ROGDI, ROM1, ROMO1, ROPN1L, ROR1, ROR2, RORA, RORB, RORC, RP1, RP1L1, RP2, RP9, RPA1, RPA2, RPA3, RPAIN, RPAP1, RPAP2, RPAP3, RPE, RPF1, RPF2,
RPGR, RPGRIP1, RPGRIP1L, RPH3A, RPH3AL, RPIA, RPL10, RPL10A, RPL10L, RPL11, RPL12, RPL13, RPL13A, RPL14, RPL15, RPL17, RPL17-C18orf32, RPL18, RPL18A, RPL19, RPL21, RPL22, RPL22L1, RPL23, RPL23A,
RPL24, RPL26, RPL26L1, RPL27, RPL27A, RPL28, RPL29, RPL3, RPL30, RPL31, RPL32, RPL34, RPL35, RPL35A, RPL36, RPL36A, RPL36A-HNRNPH2, RPL36AL, RPL37, RPL37A, RPL38, RPL39, RPL39L, RPL3L, RPL4,
RPL41, RPL5, RPL6, RPL7, RPL7A, RPL7L1, RPL8, RPL9, RPLP0, RPLP1, RPLP2, RPN1, RPN2, RPP14, RPP21, RPP25, RPP25L, RPP30, RPP38, RPP40, RPRD1A, RPRD1B, RPRD2, RPRM, RPRML,
RPS10, RPS10-NUDT3, RPS11, RPS12, RPS13, RPS14, RPS15, RPS15A, RPS16, RPS17, RPS18, RPS19, RPS19BP1, RPS2, RPS20, RPS21, RPS23, RPS24, RPS25, RPS26, RPS27, RPS27A, RPS27L, RPS28, RPS29,
RPS3, RPS3A, RPS4X, RPS5, RPS6, RPS6KA1, RPS6KA2, RPS6KA3, RPS6KA4, RPS6KA5, RPS6KA6, RPS6KB1, RPS6KB2, RPS6KC1, RPS6KL1, RPS7, RPS8, RPS9, RPSA, RPTOR, RPUSD1, RPUSD2, RPUSD3, RPUSD4, RRAD,
RRAGA, RRAGB, RRAGC, RRAGD, RRAS, RRAS2, RRBP1, RREB1, RRM1, RRM2, RRM2B, RRN3, RRP1, RRP12, RRP15, RRP1B, RRP36, RRP7A, RRP8, RRP9, RRS1, RS1, RSAD1, RSAD2, RSBN1,
RSBN1L, RSF1, RSKR, RSL1D1, RSL24D1, RSPH1, RSPH14, RSPH3, RSPH4A, RSPH6A, RSPO1, RSPO2, RSPO3, RSPO4, RSPRY1, RSRC1, RSRC2, RSRP1, RSU1, RTBDN, RTCA, RTCB, RTEL1, RTEL1-TNFRSF6B, RTF1,
RTF2, RTKN, RTKN2, RTL10, RTL5, RTL6, RTL8A, RTL8B, RTL8C, RTN1, RTN2, RTN3, RTN4, RTN4IP1, RTN4R, RTN4RL1, RTN4RL2, RTP3, RTP4, RTP5, RTRAF, RTTN, RUBCN, RUBCNL, RUFY1,
RUFY2, RUFY3, RUFY4, RUMY1, RUMY2, RUMY4, RUNDC1, RUNDC3A, RUNDC3B, RUNX1, RUNX1T1, RUNX2, RUNX3, RUSC1, RUSC2, RUSF1, RUVBL1, RUVBL2, RWDD1, RWDD2A, RWDD2B, RWDD3, RWDD4, RXFP1, RXFP3,
RXFP4, RXRA, RXRB, RXRG, RXYLT1, RYBP, RYK, RYR1, RYR2, RYR3, S100A1, S100A10, S100A11, S100A12, S100A13, S100A14, S100A16, S100A2, S100A3, S100A4, S100A5, S100A6, S100A8, S100A9, S100B,
S100P, S100PBP, S100Z, S1PR1, S1PR2, S1PR3, S1PR4, S1PR5, SAA1, SAAL1, SAC3D1, SACK1A, SACK1B, SACK1C, SACK1D, SACK1E, SACK1F, SACK1G, SACK1H, SACM1L, SACS, SAE1, SAFB, SAFB2, SAG,
SALL1, SALL2, SALL3, SALL4, SAMD10, SAMD11, SAMD12, SAMD13, SAMD14, SAMD15, SAMD3, SAMD4A, SAMD4B, SAMD5, SAMD8, SAMD9, SAMD9L, SAMHD1, SAMM50, SAMSN1, SAMTOR, SANBR, SAP130, SAP18, SAP25,
SAP30, SAP30BP, SAP30L, SAPCD1, SAPCD2, SAR1A, SAR1B, SARAF, SARDH, SARM1, SARNP, SARS1, SARS2, SART1, SART3, SASH1, SASH3, SASS6, SAT1, SAT2, SATB1, SATB2, SAV1, SAXO1, SAXO2,
SAXO4, SAXO5, SAXO6, SAYSD1, SBDS, SBF1, SBF2, SBK1, SBK2, SBK3, SBNO1, SBNO2, SBSPON, SC5D, SCAF1, SCAF11, SCAF4, SCAF8, SCAI, SCAMP1, SCAMP2, SCAMP3, SCAMP4, SCAMP5, SCAND1,
SCAND3, SCAP, SCAPER, SCARA3, SCARA5, SCARB1, SCARB2, SCARF1, SCARF2, SCCPDH, SCD, SCD5, SCFD1, SCFD2, SCG3, SCG5, SCGB1D2, SCGB1D4, SCGB2A1, SCGB2A2, SCGB2B2, SCGB3A1, SCGN, SCHIP1, SCIMP,
SCIN, SCLT1, SCLY, SCMH1, SCML1, SCML2, SCML4, SCN11A, SCN1B, SCN3A, SCN3B, SCN4A, SCN4B, SCN5A, SCN8A, SCN9A, SCNM1, SCNN1A, SCNN1B, SCNN1D, SCNN1G, SCO1, SCO2, SCOC, SCP2,
SCPEP1, SCRIB, SCRN1, SCRN2, SCRN3, SCRT1, SCRT2, SCTR, SCUBE1, SCUBE2, SCUBE3, SCX, SCYL1, SCYL2, SCYL3, SDAD1, SDC1, SDC2, SDC3, SDC4, SDCBP, SDCBP2, SDCCAG8, SDE2, SDF2,
SDF2L1, SDF4, SDHA, SDHAF1, SDHAF2, SDHAF3, SDHAF4, SDHB, SDHC, SDHD, SDK1, SDK2, SDR16C5, SDR39U1, SDR42E1, SDS, SDSL, SEC11A, SEC11C, SEC13, SEC14L1, SEC14L2, SEC14L3, SEC14L4, SEC14L5,
SEC14L6, SEC16A, SEC16B, SEC22A, SEC22B, SEC22C, SEC23A, SEC23B, SEC23IP, SEC24A, SEC24B, SEC24C, SEC24D, SEC31A, SEC31B, SEC61A1, SEC61A2, SEC61B, SEC61G, SEC62, SEC63, SECISBP2, SECISBP2L, SECTM1, SEH1L,
SEL1L, SEL1L2, SEL1L3, SELENBP1, SELENOF, SELENOH, SELENOI, SELENOK, SELENOM, SELENON, SELENOO, SELENOP, SELENOS, SELENOT, SELENOV, SELENOW, SELL, SELPLG, SEM1, SEMA3A, SEMA3B, SEMA3C, SEMA3D, SEMA3E, SEMA3F,
SEMA3G, SEMA4A, SEMA4B, SEMA4C, SEMA4D, SEMA4F, SEMA4G, SEMA5B, SEMA6A, SEMA6B, SEMA6C, SEMA6D, SEMA7A, SENP1, SENP2, SENP3, SENP3-EIF4A1, SENP5, SENP6, SENP7, SENP8, SEPHS1, SEPSECS, SEPTIN1, SEPTIN10,
SEPTIN11, SEPTIN12, SEPTIN2, SEPTIN3, SEPTIN4, SEPTIN5, SEPTIN6, SEPTIN7, SEPTIN8, SEPTIN9, SERAC1, SERBP1, SERF2, SERGEF, SERHL2, SERINC1, SERINC2, SERINC3, SERINC4, SERINC5, SERP1, SERP2, SERPINA1, SERPINA11, SERPINA5,
SERPINB1, SERPINB10, SERPINB2, SERPINB5, SERPINB6, SERPINB8, SERPINB9, SERPINC1, SERPINE1, SERPINE2, SERPINF1, SERPINF2, SERPING1, SERPINH1, SERPINI1, SERTAD1, SERTAD2, SERTAD3, SERTAD4, SERTM1, SERTM2, SESN1, SESN2, SESN3, SESTD1,
SET, SETBP1, SETD1A, SETD1B, SETD2, SETD3, SETD4, SETD5, SETD6, SETD7, SETD9, SETDB1, SETDB2, SETMAR, SETX, SEZ6, SEZ6L, SEZ6L2, SF1, SF3A1, SF3A2, SF3A3, SF3B1, SF3B2, SF3B3,
SF3B4, SF3B5, SF3B6, SFI1, SFMBT1, SFMBT2, SFPQ, SFR1, SFRP1, SFRP2, SFRP5, SFSWAP, SFT2D1, SFT2D2, SFT2D3, SFTA2, SFTA3, SFTPA1, SFTPB, SFTPC, SFTPD, SFXN1, SFXN2, SFXN3, SFXN4,
SFXN5, SGCA, SGCB, SGCD, SGCE, SGF29, SGIP1, SGK1, SGK2, SGK3, SGMS1, SGMS2, SGO1, SGO2, SGPL1, SGPP1, SGPP2, SGSH, SGSM1, SGSM2, SGSM3, SGTA, SGTB, SH2B1, SH2B2,
SH2B3, SH2D1A, SH2D1B, SH2D2A, SH2D3A, SH2D3C, SH2D4A, SH2D4B, SH2D5, SH2D6, SH2D7, SH3BGR, SH3BGRL, SH3BGRL2, SH3BGRL3, SH3BP1, SH3BP2, SH3BP4, SH3BP5, SH3BP5L, SH3D19, SH3GL1, SH3GL2, SH3GL3, SH3GLB1,
SH3GLB2, SH3KBP1, SH3PXD2A, SH3PXD2B, SH3RF1, SH3RF2, SH3RF3, SH3TC1, SH3TC2, SH3YL1, SHANK1, SHANK2, SHARPIN, SHB, SHBG, SHC1, SHC2, SHC3, SHC4, SHCBP1, SHCBP1L, SHE, SHF, SHFL, SHH,
SHISA2, SHISA3, SHISA4, SHISA5, SHISA6, SHISA7, SHISA8, SHISA9, SHISAL1, SHISAL2A, SHISAL2B, SHKBP1, SHLD1, SHLD2, SHLD3, SHMT1, SHMT2, SHOC1, SHOC2, SHOX, SHOX2, SHPK, SHPRH, SHQ1, SHROOM1,
SHROOM2, SHROOM3, SHROOM4, SHTN1, SIAE, SIAH1, SIAH2, SIDT1, SIDT2, SIGIRR, SIGLEC1, SIGLEC10, SIGLEC11, SIGLEC12, SIGLEC14, SIGLEC15, SIGLEC5, SIGLEC6, SIGLEC7, SIGLEC8, SIGLEC9, SIGLECL1, SIGMAR1, SIK2, SIK3,
SIKE1, SIL1, SIM1, SIM2, SIMC1, SIN3A, SIN3B, SINHCAF, SIPA1, SIPA1L1, SIPA1L2, SIPA1L3, SIRAL1, SIRAL2, SIRPA, SIRPB1, SIRPB2, SIRT1, SIRT2, SIRT3, SIRT4, SIRT5, SIRT6, SIRT7, SIT1,
SIVA1, SIX1, SIX2, SIX3, SIX4, SIX5, SKA1, SKA2, SKA3, SKAP1, SKAP2, SKI, SKIC2, SKIC3, SKIC8, SKIDA1, SKIL, SKOR1, SKOR2, SKP1, SKP2, SLA, SLA2, SLAIN1, SLAIN2,
SLAMF1, SLAMF6, SLAMF7, SLAMF8, SLAMF9, SLBP, SLC10A3, SLC10A4, SLC10A7, SLC11A1, SLC11A2, SLC12A1, SLC12A2, SLC12A3, SLC12A4, SLC12A5, SLC12A6, SLC12A7, SLC12A8, SLC12A9, SLC13A3, SLC13A4, SLC13A5, SLC14A1, SLC15A1,
SLC15A2, SLC15A3, SLC15A4, SLC16A1, SLC16A10, SLC16A11, SLC16A12, SLC16A13, SLC16A14, SLC16A2, SLC16A3, SLC16A5, SLC16A6, SLC16A7, SLC16A8, SLC16A9, SLC17A3, SLC17A5, SLC17A6, SLC17A7, SLC17A8, SLC17A9, SLC18A1, SLC18A2, SLC18A3,
SLC18B1, SLC19A1, SLC19A2, SLC19A3, SLC1A1, SLC1A2, SLC1A3, SLC1A4, SLC1A5, SLC1A6, SLC1A7, SLC20A1, SLC20A2, SLC22A1, SLC22A11, SLC22A12, SLC22A13, SLC22A14, SLC22A15, SLC22A16, SLC22A17, SLC22A2, SLC22A23, SLC22A3, SLC22A31,
SLC22A4, SLC22A5, SLC22A6, SLC22A8, SLC23A1, SLC23A2, SLC24A1, SLC24A3, SLC24A4, SLC24A5, SLC25A1, SLC25A10, SLC25A11, SLC25A12, SLC25A13, SLC25A14, SLC25A15, SLC25A16, SLC25A17, SLC25A18, SLC25A19, SLC25A2, SLC25A20, SLC25A21, SLC25A22,
SLC25A23, SLC25A24, SLC25A25, SLC25A26, SLC25A27, SLC25A28, SLC25A29, SLC25A3, SLC25A30, SLC25A31, SLC25A32, SLC25A33, SLC25A34, SLC25A35, SLC25A36, SLC25A37, SLC25A38, SLC25A39, SLC25A4, SLC25A40, SLC25A41, SLC25A42, SLC25A43, SLC25A44, SLC25A45,
SLC25A46, SLC25A48, SLC25A5, SLC25A51, SLC25A52, SLC25A53, SLC25A6, SLC26A1, SLC26A10P, SLC26A11, SLC26A2, SLC26A4, SLC26A5, SLC26A6, SLC26A7, SLC26A8, SLC26A9, SLC27A1, SLC27A2, SLC27A3, SLC27A4, SLC27A5, SLC27A6, SLC28A2, SLC29A1,
SLC29A2, SLC29A3, SLC29A4, SLC2A1, SLC2A10, SLC2A11, SLC2A13, SLC2A14, SLC2A3, SLC2A4, SLC2A4RG, SLC2A5, SLC2A6, SLC2A8, SLC2A9, SLC30A1, SLC30A10, SLC30A2, SLC30A3, SLC30A4, SLC30A5, SLC30A6, SLC30A7, SLC30A8, SLC30A9,
SLC31A1, SLC31A2, SLC32A1, SLC33A1, SLC33A2, SLC34A2, SLC34A3, SLC35A1, SLC35A2, SLC35A3, SLC35A4, SLC35A5, SLC35B1, SLC35B2, SLC35B3, SLC35B4, SLC35C1, SLC35D1, SLC35D2, SLC35D3, SLC35D4, SLC35E1, SLC35E2A, SLC35E2B, SLC35E3,
SLC35E4, SLC35F1, SLC35F2, SLC35F3, SLC35F4, SLC35F5, SLC35F6, SLC35G1, SLC35G2, SLC35G3, SLC35G4, SLC35G5, SLC35G6, SLC35H1, SLC36A1, SLC36A2, SLC36A3, SLC36A4, SLC37A1, SLC37A2, SLC37A3, SLC38A1, SLC38A10, SLC38A11, SLC38A12,
SLC38A2, SLC38A3, SLC38A4, SLC38A5, SLC38A6, SLC38A7, SLC38A8, SLC38A9, SLC39A1, SLC39A10, SLC39A11, SLC39A12, SLC39A13, SLC39A14, SLC39A3, SLC39A4, SLC39A5, SLC39A6, SLC39A7, SLC39A8, SLC39A9, SLC3A2, SLC40A1, SLC41A1, SLC41A2,
SLC41A3, SLC43A1, SLC43A2, SLC43A3, SLC44A1, SLC44A2, SLC44A3, SLC44A4, SLC45A1, SLC45A2, SLC45A3, SLC45A4, SLC46A1, SLC46A2, SLC46A3, SLC47A1, SLC47A2, SLC48A1, SLC49A3, SLC49A4, SLC4A1, SLC4A10, SLC4A11, SLC4A1AP, SLC4A2,
SLC4A3, SLC4A4, SLC4A5, SLC4A7, SLC4A8, SLC50A1, SLC51A, SLC52A1, SLC52A2, SLC52A3, SLC5A1, SLC5A10, SLC5A11, SLC5A2, SLC5A3, SLC5A5, SLC5A6, SLC5A7, SLC5A9, SLC60A1, SLC60A2, SLC61A1, SLC66A1, SLC66A1LP, SLC66A2,
SLC66A3, SLC67A1, SLC67A1-AS, SLC67A2, SLC68A1, SLC6A1, SLC6A11, SLC6A12, SLC6A13, SLC6A15, SLC6A16, SLC6A17, SLC6A19, SLC6A2, SLC6A20, SLC6A3, SLC6A4, SLC6A6, SLC6A7, SLC6A8, SLC6A9, SLC71A1, SLC71A2, SLC71A3P, SLC75A1,
SLC7A1, SLC7A10, SLC7A11, SLC7A2, SLC7A3, SLC7A5, SLC7A6, SLC7A6OS, SLC7A7, SLC7A8, SLC7A9, SLC8A1, SLC8A2, SLC8A3, SLC8B1, SLC9A1, SLC9A2, SLC9A3, SLC9A5, SLC9A6, SLC9A7, SLC9A8, SLC9A9, SLC9B1, SLC9B2,
SLC9C1, SLC9C2, SLC9D1, SLCO1A2, SLCO1B3, SLCO2A1, SLCO2B1, SLCO3A1, SLCO4A1, SLCO4C1, SLCO5A1, SLCO6A1, SLF1, SLF2, SLFN11, SLFN12, SLFN12L, SLFN13, SLFN5, SLFNL1, SLIRP, SLIRP-OT1, SLIT1, SLIT2, SLIT3,
SLITRK2, SLITRK3, SLITRK4, SLITRK5, SLK, SLMAP, SLPI, SLTM, SLU7, SLURP1, SLX4, SLX4IP, SLX9, SMAD1, SMAD2, SMAD3, SMAD4, SMAD5, SMAD6, SMAD7, SMAD9, SMAGP, SMAP1, SMAP2, SMARCA1,
SMARCA2, SMARCA4, SMARCA5, SMARCAD1, SMARCAL1, SMARCB1, SMARCC1, SMARCC2, SMARCD1, SMARCD2, SMARCD3, SMARCE1, SMC1A, SMC1B, SMC2, SMC3, SMC4, SMC5, SMC6, SMCHD1, SMCO2, SMCO4, SMCR8, SMDT1, SMG1,
SMG5, SMG6, SMG7, SMG8, SMG9, SMIM1, SMIM10, SMIM10L1, SMIM10L2A, SMIM10L2B, SMIM12, SMIM13, SMIM14, SMIM15, SMIM17, SMIM19, SMIM20, SMIM22, SMIM23, SMIM24, SMIM26, SMIM28, SMIM29, SMIM30, SMIM35,
SMIM36, SMIM43, SMIM5, SMIM7, SMIM8, SMIM9, SMKR1, SMN1, SMNDC1, SMO, SMOC1, SMOC2, SMOX, SMPD1, SMPD2, SMPD3, SMPD4, SMPDL3A, SMPDL3B, SMS, SMTN, SMTNL2, SMU1, SMUG1, SMURF1,
SMURF2, SMYD2, SMYD3, SMYD4, SMYD5, SNAI1, SNAI2, SNAI3, SNAP23, SNAP25, SNAP29, SNAP47, SNAP91, SNAPC1, SNAPC2, SNAPC3, SNAPC4, SNAPC5, SNAPIN, SNCA, SNCAIP, SNCB, SNCG, SND1, SNED1,
SNF8, SNIP1, SNN, SNORC, SNRK, SNRNP200, SNRNP25, SNRNP27, SNRNP35, SNRNP40, SNRNP48, SNRNP70, SNRPA, SNRPA1, SNRPB, SNRPB2, SNRPC, SNRPD1, SNRPD2, SNRPD3, SNRPE, SNRPF, SNRPG, SNRPN, SNTA1,
SNTB1, SNTB2, SNTG1, SNTG2, SNU13, SNUPN, SNURF, SNW1, SNX1, SNX10, SNX11, SNX12, SNX13, SNX14, SNX15, SNX16, SNX17, SNX18, SNX19, SNX2, SNX20, SNX21, SNX22, SNX24, SNX25,
SNX27, SNX29, SNX3, SNX30, SNX31, SNX32, SNX33, SNX4, SNX5, SNX6, SNX7, SNX8, SNX9, SOAT1, SOAT2, SOBP, SOCS1, SOCS2, SOCS3, SOCS4, SOCS5, SOCS6, SOCS7, SOD1, SOD2,
SOD3, SOHLH1, SOHLH2, SON, SORBS1, SORBS2, SORBS3, SORCS1, SORCS2, SORCS3, SORD, SORL1, SORT1, SOS1, SOS2, SOST, SOWAHA, SOWAHB, SOWAHC, SOWAHD, SOX1, SOX10, SOX11, SOX12, SOX13,
SOX15, SOX18, SOX21, SOX3, SOX30, SOX5, SOX6, SOX7, SOX9, SP1, SP100, SP110, SP140, SP140L, SP2, SP3, SP4, SP5, SP6, SP7, SP8, SP9, SPA17, SPAAR, SPACA1,
SPACA3, SPACA4, SPACA5, SPACA6, SPACA7, SPACA9, SPAG1, SPAG16, SPAG17, SPAG4, SPAG5, SPAG6, SPAG7, SPAG8, SPAG9, SPAM1, SPARC, SPART, SPAST, SPATA1, SPATA12, SPATA13, SPATA16, SPATA17, SPATA18,
SPATA2, SPATA20, SPATA21, SPATA22, SPATA24, SPATA2L, SPATA3, SPATA31G1, SPATA32, SPATA33, SPATA4, SPATA6, SPATA6L, SPATA7, SPATA8, SPATC1, SPATC1L, SPATS1, SPATS2, SPATS2L, SPC24, SPC25, SPCS1, SPCS2, SPCS3,
SPDL1, SPDYA, SPDYC, SPDYE4, SPECC1, SPECC1L, SPEF1, SPEF2, SPEG, SPEM2, SPEM3, SPEN, SPESP1, SPG11, SPG21, SPG7, SPHK1, SPHK2, SPHKAP, SPI1, SPIB, SPICE1, SPIDR, SPIN1, SPIN2A,
SPIN2B, SPIN3, SPIN4, SPINDOC, SPINK2, SPINT1, SPINT2, SPIRE1, SPIRE2, SPMAP1, SPMAP2L, SPMIP1, SPMIP3, SPMIP4, SPMIP5, SPMIP6, SPMIP8, SPMIP9, SPN, SPNS1, SPNS2, SPNS3, SPO11, SPOCD1, SPOCK1
